bone remodeling disease
Caenorhabditis elegans, Alliance of Genome Resources disease annotations

A bone disease that results in formation or resorption abnormalities located in bone.

Identifier: DOID:0080005
Parent terms: is a bone disease
Child terms with annotated genes: bone resorption disease (54); rickets (62); hyperostosis (19); osteosclerosis (25); Bent Bone Dysplasia Syndrome (2)
Evidence codes: IEA electronic annotation

Associated genes (1):
- idh-2 (Isocitrate dehydrogenase): implicated via orthology, IEA based on Idh2 (Mmu)

Further genes annotated to more specific terms (156):
nhr-48 baf-1 lmn-1 rib-2 cyp-13B2 rme-2 glp-1 cyp-33C5 msi-1 ent-5 pmk-2 sqst-1 cyp-25A4 cyp-13A10 cyp-33A1 copb-2 cyp-33C12 cyp-33C7 pik-1 sqst-4 let-756 epi-1 cyp-13A2 C24A3.1 mua-6
cyp-44A1 vha-18 gst-23 ifb-2 cyp-13A7 gst-41 cyp-33B1 gst-10 F56A4.3 maf-1 sod-2 cyp-33E1 sex-1 T24H10.4 pdfr-1 ver-3 cyp-33C4 cyp-34A6 cyp-34A1 plst-1 clh-5 cyp-34A5 cup-14 cyp-13A3 cyp-29A4
gldi-4 E03H4.8 cyp-34A10 nep-2 pat-2 cyp-13A11 sqst-3 F56A4.4 daf-2 cyp-35B1 cyp-13A1 cyp-35C1 pcn-1 rnt-1 cyp-33C3 cyp-33C9 lin-12 nrfl-1 K03B8.6 C09B8.4 nhr-8 cyp-33C11 F56F11.4 ZK563.2 cyp-13A4
rpt-6 cyp-35A5 vha-5 cah-5 cyp-35B2 cyp-35A2 sod-3 abts-4 lrk-1 cyp-33C2 lem-2 cyp-35B3 cyp-35A3 zipt-15 gst-1 cyp-23A1 cyp-13A6 dach-1 zmp-5 gsr-1 T10B11.5 cyp-13A5 T10B11.6 hrpa-1 cyp-33D3
kin-32 unc-32 cyp-35D1 cyp-33C1 cup-15 cyp-36A1 famk-1 cyp-35A1 hif-1 F02E9.7 egl-15 vha-6 cyp-34A2 dbl-1 sir-2.1 cyp-33C8 pmk-1 cyp-13B1 cyp-33C6 zmp-2 vha-15 cyp-13A12 cdc-48.2 rpc-2 mek-2
nex-2 ced-9 cyp-34A8 cyp-33E2 ver-1 daf-12 rib-1 clh-6 cyp-33D1 snf-6 acn-1 cyp-34A9 ifa-3 ifa-1 cdc-48.1 cah-6 sqst-2 zmp-3 Y45G12C.3 cyp-13A8 gst-25 cyp-25A3 cyp-35A4 hlh-30 cyp-34A7
cah-3 tbce-1 ifc-1 vha-7 Y113G7B.15 ptp-2
